Gene list: endocytosis (GO:0006897)
Species: Drosophila melanogaster
Database: FlyEnrichr library GO Biological Process 2018
Set type: genes annotated to a Gene Ontology biological process

Genes (103):
aop, AP-2alpha, AP-2mu, AP-2sigma, Arr1, Atg6, aus, aux, car, Cbl, Cdc42, CG10194, CG18659, CG2747, CG2993, CG31729, CG3494, CG41099, CG42541, CG4328, CG4615, CG5715, CG6479, CG7149, CG7365,
Chc, cm, comm, crq, Culd, dco, dor, drpr, Dscam1, dx, eater, EndoA, Eps-15, faf, g, Galphaq, gb, gish, Gs1, hemo, hook, Hrs, Itgbn, kst, ktub,
lap, LpR1, lqf, lt, Mer, mib1, Mtl, mv, NimA, NimC1, NimC2, NimC3, NimC4, O-fut1, Ocrl, Past1, Pcyt1, PGRP-LC, Pi3K59F, polyph, Ppt1, Pxn, Rab11, Rab4, Rab5,
Rab7, Rac2, rb, Rbsn-5, Rho1, RhoBTB, RhoU, Rlip, Rme-8, rush, SCAR, scb, shi, Snx1, spin, spri, Sr-CI, TM9SF4, TRAM, Tsp42Ej, tth, Vps25, Vps35, Vps45, Vrp1,
WASp, wus, Zir
